Cell type: Polyploid giant cancer cell, Breast, Breast Cancer
Species: Homo sapiens
Database: CellMarker 2.0
Papers: Polyploid giant cancer cell characterization: New frontiers in predicting response to chemotherapy in breast cancer. Seminars in cancer biology 2021 (PMID 33766651)
Tissue: Breast
Condition: Breast Cancer

Marker genes (2):
- CD44 (CD44 molecule (IN blood group)): experiment (PMID 33766651)
- PROM1 (prominin 1): reported as CD133; experiment (PMID 33766651)
